# leukoencephalopathy with mild cerebellar ataxia and white matter edema

Organism: Homo sapiens
Source: GenCC gene-disease validity submissions

Genes (1):
- CLCN2 (chloride voltage-gated channel 2): moderate (autosomal recessive, Ambry Genetics); strong (autosomal recessive, Genomics England PanelApp); strong (autosomal recessive, Labcorp Genetics (formerly Invitae)) PMID:326661 PMID:23707145; supportive (autosomal recessive, Orphanet) PMID:23707145; 1 more

Identifier: MONDO:0014292
